Organism: Homo sapiens
Source: Harmonizome dataset KEA Substrates of Kinases
Set type: kinase
Association: substrate-kinase associations from low-throughput or high-throughput phosphoproteomics data
Measurement: association by data aggregation

Genes (23):
- ANK1 (ankyrin 1)
- APBA1 (amyloid beta precursor protein binding family A member 1)
- APC (APC regulator of Wnt signaling pathway)
- ATP2B1 (ATPase plasma membrane Ca2+ transporting 1)
- BID (BH3 interacting domain death agonist)
- CASKIN1 (CASK interacting protein 1)
- CDK5 (cyclin dependent kinase 5)
- CSNK1E (casein kinase 1 epsilon)
- CTNNB1 (catenin beta 1)
- DVL1 (dishevelled segment polarity protein 1)
- FOXO1 (forkhead box O1)
- LRP6 (LDL receptor related protein 6)
- MAPT (microtubule associated protein tau)
- NFATC1 (nuclear factor of activated T cells 1)
- NFATC3 (nuclear factor of activated T cells 3)
- PSEN2 (presenilin 2)
- SERPINB2 (serpin family B member 2)
- SLC18A2 (solute carrier family 18 member A2)
- STX3 (syntaxin 3)
- TBR1 (T-box brain transcription factor 1)
- TP53 (tumor protein p53)
- TP53BP1 (tumor protein p53 binding protein 1)
- YWHAQ (tyrosine 3-monooxygenase/tryptophan 5-monooxygenase activation protein theta)

Gene set: CSNK1G1
casein kinase 1, gamma 1. This gene encodes a member of the casein kinase I gene family. The encoded protein is a serine/threonine kinase that phosphorylates acidic proteins, and participates in pathways for cell growth. [provided by RefSeq, Nov 2011] (NCBI Entrez Gene Database, 53944)
Link: http://www.ncbi.nlm.nih.gov/gene/53944
